GO term: preribosome binding
Species: Homo sapiens
Database: Gene Ontology annotations
Description: Binding to a preribosome.
Identifier: GO:1990275
Parent terms: is a ribonucleoprotein complex binding
Aspect: molecular function
Evidence codes: IBA biological aspect of ancestor; IDA direct assay; NAS non-traceable author statement

Genes annotated directly (8):
- AFG2A (AAA ATPase AFG2A): enables, IDA PMID:35354024
- AFG2B (AAA ATPase AFG2B): enables, IDA PMID:35354024
- CINP (cyclin dependent kinase 2 interacting protein): enables, IDA PMID:35354024
- GTPBP4 (GTP binding protein 4): enables, IDA PMID:32669547
- NVL (nuclear VCP like): enables, IDA PMID:16782053; IBA
- TMA16 (translation machinery associated 16 homolog): enables, IDA PMID:32669547
- ZNF593 (zinc finger protein 593): enables, IDA PMID:32669547
- ZNF622 (zinc finger protein 622): enables, IDA PMID:32669547; IBA

Complexes and other annotated entities (1):
- BUD23-TRM112 methyltransferase complex: enables, NAS PMID:25851604
